Organism: Homo sapiens
Source: Enrichr library CellMarker Augmented 2021
Set type: marker genes of a cell type
Resource: http://biocc.hrbmu.edu.cn/CellMarker/

Genes (98):
ACTL6B, ADCYAP1R1, ADGRA1, ADGRB3, ADGRL3, AMER2, AMPH, ARHGEF9, ASTN1, ASXL3, ATP1A2, ATP1B2, ATP2B3, B3GAT1, CACNA1C, CADM2, CADM3, CADPS, CDH20, CELF3, CELF4, CLVS2, CNTFR, CNTN2, CTNNA2,
CTNND2, DCX, DUSP26, ELAVL3, ELAVL4, FAT3, FXYD6, GAP43, GDAP1L1, GNAO1, GPM6B, GRIA2, GRIA4, GRIK3, JAKMIP2, JPH4, KCNA2, KCNA4, KCNC1, KCNIP1, KIF5C, LRRC3B, LRRC4C, LRRTM1, LRRTM3,
LSAMP, MAPK4, MEGF10, MMD2, NAP1L3, NCAM1, NCAN, NEFL, NEFM, NPAS3, NRXN1, NRXN2, OPCML, PAK3, PAK5, PCDH8, PDZD4, PLP1, PLXNA4, PSD2, PTPN5, RAB3C, RBFOX1, RTN1, SCN3B,
SEZ6L, SLC35F1, SLC6A1, SNAP91, SORCS1, SORCS3, SPHKAP, ST8SIA3, STMN2, STMN4, SYNDIG1, SYT11, TCEAL2, TCEAL5, TCEAL7, TMEM132C, TMEM132E, TMEM179, TRIM9, UBE2QL1, VSTM2B, ZDHHC22, ZNF536

Gene set: Chromaffin cell:Adrenal Gland
